Organism: Escherichia coli K-12 MG1655
Source: iModulonDB, dataset precise815
Method: independent component analysis of an RNA expression compendium
Expression variance explained: 0.08%

Member genes:
- yedX (b1970): hydroxyisourate hydrolase/transthyretin-related protein [Nucleotide transport and metabolism]
- msrP (b1971): periplasmic protein-L-methionine sulfoxide reductase catalytic subunit [Energy production and conversion]
- msrQ (b1972): periplasmic protein-L-methionine sulfoxide reductase heme binding subunit [Energy production and conversion]
- yqhC (b3010): DNA-binding transcriptional activator YqhC [Transcription]
- yqhD (b3011): NADPH-dependent aldehyde reductase YqhD [Energy production and conversion]
- uhpT (b3666): hexose-6-phosphate:phosphate antiporter [Inorganic ion transport and metabolism]

iModulon: ROS_yedX iModulon
Category: Unknown
